Suregada multiflora: curated Gene Ontology annotations
Source: UniProt-GOA
Evidence codes: IDA direct assay

carbohydrate binding (molecular function, GO:0030246)
- GEL (Ribosome-inactivating protein gelonin): enables, IDA PMID:7608981

protein homodimerization activity (molecular function, GO:0042803)
- GEL: enables, IDA PMID:7608981
